# autosomal recessive limb-girdle muscular dystrophy type 2G

Organism: Rattus norvegicus
Source: Rat Genome Database disease ontology annotations
Evidence codes: ISO sequence orthology; ISS sequence or structural similarity

An autosomal recessive limb-girdle muscular dystrophy that has material basis in mutation in the gene encoding telethonin (TCAP).

Genes annotated directly (1):
- Tcap (titin-cap): ISO from CTD; ISO from OMIM; ISO from ClinVar PMID:10655062; 1 more

Identifier: DOID:0110281
Synonyms: LGMD2G; limb-girdle muscular dystrophy due to telethonin deficiency; muscular dystrophy, limb-girdle, type 2G
Parent terms: is a autosomal recessive limb-girdle muscular dystrophy
